# anterior lateral line

Organism: Danio rerio
Source: Alliance of Genome Resources curated wild-type expression
Aspect: zebrafish anatomy

The anterior lateral line consists of small sensory patches (neuromasts) located superficially on the skin or just under the skin in fluid-filled canals on the head of all fishes and most amphibians. The anterior lateral line develops from cranial ectodermal placodes situated between the eye and ear.

Genes expressed here (10):
- irs1 (insulin receptor substrate 1): (Larval:Days 7-13, RNA in situ) PMID:29390112
- atf5b (activating transcription factor 5b): (Larval:Protruding-mouth, RNA in situ) PMID:32663618; (Hatching:Long-pec, RNA in situ) PMID:32663618; 1 more
- pho (phoenix): (Hatching:Long-pec, RNA in situ) PMID:19381250
- mbpa (myelin basic protein a): (Larval:Protruding-mouth, RNA in situ) PMID:25255244; (Larval:Day 4, RNA in situ) PMID:24262764; 2 more
- jak2b (Janus kinase 2b): (Larval:Days 7-13, RNA in situ) PMID:10515866
- dachb (dachshund b): (Pharyngula:Prim-15, RNA in situ) PMID:11850192
- fgf10a (fibroblast growth factor 10a): (Hatching:Long-pec, RNA in situ) PMID:18583612
- plxnb2b (plexin b2b): (Hatching:Long-pec, RNA in situ) PMID:20737504
- fzd8a (frizzled class receptor 8a): (Larval:Day 4, RNA in situ) PMID:19595791; (Hatching:Long-pec, RNA in situ) PMID:19595791; 1 more
- fzd7b (frizzled class receptor 7b): (Larval:Day 4, RNA in situ) PMID:19595791; (Larval:Protruding-mouth, RNA in situ) PMID:19595791; 1 more

Further genes annotated to more specific terms (50):
atp2b1a, calb2b, stat3, smpx, rab11ba, def6a, il6r, adka, scn1bb, tnfsf10, manf, cacna1da, mir200a, gdf6a, il6st, socs3a, s100t, cav1, ildr1b, hspa5, hnrnpaba, dla, tmem184a, rer1, thraa,
ctbp2l, ctbp2a, zfp36l1b, otofb, eya1, dre-mir-182, cd74a, tnfrsfa, vgll4b, gmds, rltgr, st3gal1l, ndrg3b, dre-mir-183, myo7aa, lgr6, tnfsf10l3, atoh1c, plxnb2a.1, scn1ba, stm, gnb1a, il6, anos1a, pabpc1b

Identifier: ZFA:0001470
Synonyms: anterior lateral lines
Parent terms: is a anatomical entity; is a lateral line; part of anterior lateral line system
Child terms with annotated genes: mandibular lateral line (11); middle lateral line (10); occipital lateral line (11); opercular lateral line (9); supraorbital lateral line (13); otic lateral line (13); infraorbital lateral line (13); anterior lateral line neuromast (34)
